Gene group: Abcd atp-binding cassette transporter subfamily (ABCD)
Species: Drosophila melanogaster
Database: FlyBase gene groups
Identifier: FBgg0000543
Parent terms: subgroup of Atp-binding cassette transporters (ABC-T)

Members (2):
- Abcd1 (ATP binding cassette subfamily D member 1)
- Abcd3 (ATP binding cassette subfamily D member 3)
